Organism: Homo sapiens
Source: miEAA, NPInter mature

microRNAs (12):
- hsa-miR-106a-3p
- hsa-miR-1197
- hsa-miR-142-3p
- hsa-miR-223-3p
- hsa-miR-300
- hsa-miR-3167
- hsa-miR-340-5p
- hsa-miR-381-3p
- hsa-miR-410-3p
- hsa-miR-5590-3p
- hsa-miR-615-3p
- hsa-miR-876-5p

microRNA set: NYX
